Set: mitochondrion distribution
Species: Homo sapiens
Database: Harmonizome dataset GO Biological Process Annotations 2015
Description: Any process that establishes the spatial arrangement of mitochondria between and within cells. (Gene Ontology, GO_0048311)
Link: http://amigo.geneontology.org/amigo/term/GO:0048311
Set type: biological process

Genes (9):
ATCAY, BHLHA15, CLUH, LRRK2, MEF2A, MSTO1, MTM1, SLC4A5, SYNJ2BP
